decreased fertility
Homo sapiens, Harmonizome dataset GWASdb SNP-Phenotype Associations

Link: http://jjwanglab.org/gwasdb/gwasdb2/gwasdb2/go_trait/HP:0000144
Set type: phenotype
Association: gene-phenotype associations by manual GWAS curation
Measurement: genetic association by data aggregation from genome-wide association and other genetic association studies

Genes (23):
- PDE3A (phosphodiesterase 3A)
- NTM (neurotrimin)
- CRACR2A (calcium release activated channel regulator 2A)
- PCSK5 (proprotein convertase subtilisin/kexin type 5)
- MACROD2 (mono-ADP ribosylhydrolase 2)
- CNTN5 (contactin 5)
- LINGO2 (leucine rich repeat and Ig domain containing 2)
- EPSTI1 (epithelial stromal interaction 1)
- ROBO1 (roundabout guidance receptor 1)
- DSCAML1 (DS cell adhesion molecule like 1)
- USP8 (ubiquitin specific peptidase 8)
- DPF3 (double PHD fingers 3)
- NELL1 (neural EGFL like 1)
- CSMD1 (CUB and Sushi multiple domains 1)
- LOC100288181
- PKNOX2 (PBX/knotted 1 homeobox 2)
- PEBP4 (phosphatidylethanolamine binding protein 4)
- STK32C (serine/threonine kinase 32C)
- SGSM1 (small G protein signaling modulator 1)
- ARHGAP42 (Rho GTPase activating protein 42)
- SLC35F4 (solute carrier family 35 member F4)
- TEX36 (testis expressed 36)
- PSAT1 (phosphoserine aminotransferase 1)
